Organism: Homo sapiens
Source: ChEA3 tissue library, urinary
Content: genes co-expressed with the factor in samples of this tissue

Co-expressed genes (300):
AC005086.3, CTD-2369P2.10, ZMAT5, PLA2G10, ARGFXP1, HS3ST2, EIF1AD, ASAH2B, RP11-1021N1.1, DACT3, RAB37, SAMD13, PRMT7, GOLGA2P9, FBXO9, GPR137C, RGS9, FBXO46, DNM1P47, AP3B2, ATP5PD, ATP7B, RP11-177B4.1, ODAD1, CD6,
ZNF624, ZNF500, VN1R33P, OSBPL10, ZNF485, CTB-159G17.4, KIAA0586, EML2, NRSN1, C16orf54, ICA1L, RP11-62L10.1, NDRG3, PHLDB3, ZSWIM1, NUGGC, HSPB9, ZNF85, NMNAT1, AC004076.9, LGR6, UAP1L1, ANAPC2, RARRES2P10, EFCAB12,
KAT8, SLC1A6, NOBOX, NOX5, APBA3, RP11-241F15.5, INMT, ITGA7, RP11-955H22.4, RP11-347C12.3, SLC30A4, SPCS1, MCF2L2, RAC1P6, RP11-1166P10.6, RP11-22N12.2, KATNIP, MRPL20, RP11-419L9.1, MARCKSL1P2, KRT17P2, IGHV3-30-2, RP1-172I22.1, MTCYBP1, IGKV2D-23,
STMN1P2, BMP8B, SPATA31E3P, RP11-161P17.2, MICA, CST13P, AC007064.29, MICOS10-NBL1, H4C16, MRPL42, ZNF736P3Y, GEMIN2, RELL1, AARD, SERAC1, IL27RA, RP11-434H6.2, TOR3A, SMIM1, PPEF2, RP11-19H6.1, RP11-163O19.1, ABCD1P2, DDX19A, CLCN3P1,
KRTAP10-7, MAS1LP2, PLCD4, TRBV1, OR8J1, CCNYL3, RP11-467I20.5, RP11-135M8__A.1, AP000567.27, KRTAP4-5, H4C5, TFAP4, CNN2P7, GRAMD4P1, TAS2R16, DISP2, KRTAP2-5P, SLC28A2, SLC29A4P2, TARS2P1, OR52M1, AC009947.2, ACTR3BP1, RP13-379L11.3, OR4N2,
RP11-497H16.7, ABHD17AP9, ARHGAP10, GUSBP9, CSTPP1, OR10N1P, RP11-1109M24.12, RP11-24P24.1, SAPCD2P2, LELP1, SANBR, DRD5P2, H4C8, RP11-321E2.12, CACNA1G, IQCF2, SLC38A9, KIF6, TSPY13P, EXOSC1, CCDC60, PLEKHJ1, UBQLN4P2, AKIP1, ABHD17AP7,
IFT43, MARK4, RPL36P1, AC010141.4, RP11-359P18.5, OR2T4, AC007322.3, RARRES2P9, KRTCAP2, PRIM2, DUX4L33, TRBV21OR9-2, CDYL, EEF1AKMT1, TMEM268, RP11-1415C14.4, COX5BP8, BANP, ANKS1B, ADAMTS17, E2F3P2, HMOX2, ANKRD30B, DUX4L45, RARRES2P6,
CCER1, TSPY11P, REXO1L2P, CBX1P5, SFMBT2, CAMK2G, OR6N1, ZFPM2, SCLT1, H4C2, UIMC1, OR5G5P, AC004987.10, KCNN2, OR4A19P, CIRBP, FEM1A, CFD, BLTP3A, POU3F2, STMP1, PTPN22, OR10K1, H2BC8, LL22NC03-22A12.9,
EVX2, SLC25A1P4, RP11-109F19.1, MARK2P13, PHLPP1, CTD-2230M5.3, H4C11, COL8A2, FGGY, CH507-154B10.3, CATSPER2, CST9LP1, OR6C4, UBXN7, RP11-498M14.2, SAPCD2P1, CCZ1B, RP5-901A4.5, EPHB4, WIPI1, RP11-147B8.4, RP11-432M8.20, ZIC5, ZNF781, ZNF75A,
RP11-435I3.1, GALK2, TSNARE1, PLEKHG6, ARHGAP23P1, OR8U1, NXPE2P1, AC068831.12, OR4Q2, RP11-536C10.14, POTEB, VENTX, ZNF609, GSX1, DCDC2B, RP11-548K12.5, FOXB2, FAM90A15, RP11-392L5.2, RP4-717M23.2, RABEPKP1, OR5D18, RP11-98J23.2, H2BC4, OR5AP2,
IGHVII-31-1, COX6B1P7, RP11-228G3.1, ATAD3B, ZNF774, OR4M1, VN1R70P, RP11-321E2.2, EHMT1, HM190170.1, MAPK9, ZNF623, OR4C48P, DUSP29, SH3GL1P1, FOXF2, RP11-583F24.3, TRIM77BP, FXNP1, ZNF707, TMEM120B, CBFA2T2, FAM166AP6, DUX4L4, H4C3,
RP11-627K11.5, FAM185BP, C12orf60, VSX1, DPY19L1P2, OR4K16P, GSTT1, PRELID2, PGM5, FAM185A, CTC-360J11.7, YAF2, SCMH1, AL672296.1, REXO1L6P, H4C4, RP5-1116H23.1, JPH2, RP1-85D24.2, CU104787.1, HEATR5A, IRX1P1, KIF19, RP11-551L14.4, RP11-598G2.1

Transcription factor: ARGFX (arginine-fifty homeobox)
